GO term: NAD(P)H dehydrogenase (quinone) activity
Species: Drosophila melanogaster
Database: Gene Ontology annotations
Description: Catalysis of the reaction: NAD(P)H + H+ + a quinone = NAD(P)+ + a quinol.
Identifier: GO:0003955
Parent terms: is a oxidoreductase activity, acting on NAD(P)H, quinone or similar compound as acceptor
Child terms with annotated genes: NADPH dehydrogenase (quinone) activity (1); NADH dehydrogenase (quinone) (non-electrogenic) activity (1)
Aspect: molecular function
Evidence codes: IEA electronic annotation

Genes annotated directly (1):
- CG17221 (uncharacterized protein): enables, IEA
